Organism: Canis lupus familiaris
Source: Gene Ontology annotations
Aspect: biological process
Evidence codes: IBA biological aspect of ancestor; IEA electronic annotation

Genes annotated directly: involved in, IEA (12):
ATG13 ATG4C BECN1 CLEC16A EIF2S1 FUNDC1 NIPSNAP2 OGT PINK1 RIMOC1 SQSTM1 VCP

Genes annotated directly: involved in, IBA; IEA (10):
AMBRA1, ATG14, ATG4A, ATG4B, ATG4D, BECN2, BNIP3, LOC481650, NIPSNAP1, PRKN

Genes annotated directly: involved in, IBA (10):
A0A8I3N7J8 ATG5 ATG9B GABARAP LRBA MAP1LC3C SNX7 ULK1 ULK2 ULK3

Further genes annotated to more specific terms (2):
- HDAC6 (histone deacetylase 6)
- OPTN (optineurin)

GO term: mitophagy
The selective autophagy process in which a mitochondrion is degraded by macroautophagy.
Identifier: GO:0000423
Synonyms: macromitophagy
Parent terms: is a autophagy of mitochondrion; is a macroautophagy
Child terms with annotated genes: type 2 mitophagy (3)
